increased size of the cell
Xenopus laevis, Xenbase phenotype annotations

An increase in the size of the cell.

Identifier: XPO:0129486
Synonyms: enlarged cell

Genes whose perturbation gives this phenotype (2):
- fzd7.L (frizzled class receptor 7 L homeolog): morpholino injection PMID:23562607
- fzd7.S (frizzled class receptor 7 S homeolog): morpholino injection PMID:23562607
